decreased chromatin silencing at subtelomere
Schizosaccharomyces pombe, PomBase single-locus phenotype annotations

A cellular process phenotype observed in the vegetative growth phase of the life cycle in which chromatin silencing at subtelomeric regions is decreased.

Identifier: FYPO:0004604
Synonyms: decreased chromatin silencing at subtelomere during vegetative growth; reduced chromatin silencing at subtelomere
Parent terms: is a abnormal chromatin silencing at subtelomere; is a decreased chromatin silencing

Genes whose perturbation gives this phenotype (70):
- abo1 (ATPase histone chaperone Abo1): abo1delta (deletion, reporter gene assay) PMID:32269268
- ada2 (SAGA complex subunit Ada2): ada2delta (deletion, reporter gene assay) PMID:25245948
- ago1 (argonaute): ago1delta (deletion, quantitative PCR) PMID:28404620
- air1 (TRAMP complex zinc knuckle subunit Air1): air1delta (deletion, transcript expression level) PMID:20403971
- caf1 (CCR4-NOT core DEDD family RNase subunit Caf1): caf1delta (deletion, quantitative PCR) PMID:28404620; caf1delta (deletion, reporter gene assay) PMID:37279920; caf1delta (deletion, quantitative PCR) PMID:37279920
- ccq1 (shelterin complex HEAT repeat subunit Ccq1): ccq1delta (deletion, reporter gene assay) PMID:17289569; ccq1delta (deletion, cell growth assay) PMID:25330395; ccq1(1-441) (partial_amino_acid_deletion, Not assayed or wild type, quantitative PCR) PMID:29216371; 1 more
- cdt2 (WD repeat protein Cdt2): cdt2delta (deletion, reporter gene assay) PMID:21215368
- chp1 (heterochromatin (HP1) family chromodomain protein Chp1): chp1-R923A,R924A (amino_acid_mutation, Not assayed or wild type, reporter gene assay) PMID:22081013; chp1delta (deletion, transcript expression level) PMID:29136238; chp1deltaC-809-960 (partial_amino_acid_deletion, Not assayed or wild type, reporter gene assay) PMID:22081013
- chp2 (heterochromatin (HP1) family chromodomain protein Chp2): chp2delta (deletion, transcript expression level) PMID:19111658
- cid14 (TRAMP complex poly(A) polymerase subunit Cid14): cid14delta (deletion, transcript expression level) PMID:20403971
- cka1 (serine/threonine protein kinase Cka1): orb5-19 (unknown, Not assayed or wild type, transcript expression level) PMID:31131414
- clr1 (SHREC complex intermodule linker subunit Clr1): clr1delta (deletion, transcript expression level) PMID:26744419; clr1delta (deletion, reporter gene assay) PMID:17289569; clr1delta (deletion, transcript expression level) PMID:19111658; 1 more
- clr2 (SHREC complex subunit Clr2): clr2delta (deletion, reporter gene assay) PMID:17289569; clr2delta (deletion, transcript expression level) PMID:19111658; clr2delta (deletion, reporter gene assay) PMID:25245948
- clr3 (class 2 histone deacetylase Clr3): clr3delta (deletion, transcript expression level) PMID:26744419; clr3delta (deletion, reporter gene assay) PMID:17289569; clr3delta (deletion, quantitative PCR) PMID:29216371; 5 more
- clr4 (histone lysine H3-K9 methyltransferase (Suv39) Clr4): clr4-S5 (unknown, Not assayed or wild type, cell growth assay) PMID:9572142; clr4-F449Y (amino_acid_mutation, Not assayed or wild type, quantitative PCR) PMID:34731638; clr4delta (deletion, reporter gene assay) PMID:25245948; 1 more
- cul4 (CLRC complex subunit, cullin 4): cul4-1 (fusion_or_chimera, Not assayed or wild type, reporter gene assay) PMID:16127433; cul4delta (deletion, transcript expression level) PMID:16157682
- cwf14 (regulator Swf14): cwf14delta (deletion, reporter gene assay) PMID:25245948
- dcr1 (dicer): dcr1delta (deletion, quantitative PCR) PMID:27538348
- ddb1 (protein Ddb1): ddb1delta (deletion, reporter gene assay) PMID:21215368
- dhp1 (5'-3' exoribonuclease Dhp1): rat1-s5 (unknown, Not assayed or wild type, cell growth assay) PMID:9572142
- dpb3 (DNA polymerase epsilon Dpb3): dpb3delta (deletion, reporter gene assay) PMID:29109278
- dri1 (RNA-binding protein involved in heterochromatin assembly Dri1): dri1delta (deletion, reporter gene assay) PMID:33693625
- epe1 (Jmjc domain-containing protein Epe1): epe1delta (deletion, quantitative PCR) PMID:34731638
- fft3 (protein Fft3): fft3delta (deletion, quantitative PCR) PMID:34731638
- gad8 (serine/threonine protein kinase (AGC family) Gad8): gad8delta (deletion, quantitative PCR) PMID:29632066
- gcn5 (SAGA complex histone acetyltransferase catalytic subunit Gcn5): gcn5delta (deletion, reporter gene assay) PMID:25245948
- hat1 (histone acetyltransferase Hat1): hat1delta (deletion, cell growth assay) PMID:22771823
- hip3 (histone chaperone Hip3): hip3delta (deletion, cell growth assay) PMID:16428807
- hsp90 (Hsp90 chaperone): hsp90-G84C (amino_acid_mutation, Not assayed or wild type, reporter gene assay) PMID:32499408
- hst4 (histone deacetylase, Sirtuin family, NAD-dependent Hst4): hst4delta (deletion, reporter gene assay) PMID:17446861; hst4delta (deletion, transcript expression level) PMID:10512858
- iws1 (transcription elongation factor complex subunit Iws1): iws1delta (deletion, Other) PMID:21844224
- lem2 (LEM domain nuclear inner membrane protein Heh1/Lem2): lem2-Cterm (partial_amino_acid_deletion, Not assayed or wild type, transcript expression level) PMID:26744419; lem2delta (deletion, transcript expression level) PMID:26744419; lem2delta (deletion, reporter gene assay) PMID:27451393; 2 more
- mas5 (DNAJ domain-containing protein Mas5): mas5delta (deletion, quantitative PCR) PMID:29866182
- mit1 (SHREC complex ATP-dependent chromatin remodeller Mit1): mit1-K587A (amino_acid_mutation, Not assayed or wild type, reporter gene assay) PMID:17289569; mit1delta (deletion, reporter gene assay) PMID:17289569; mit1delta (deletion, transcript expression level) PMID:19111658; 1 more
- mot2 (CCR4-Not complex subunit Mot2): mot2delta (deletion, reporter gene assay) PMID:37279920; mot2delta (deletion, quantitative PCR) PMID:37279920
- mug165 (protein mug165): mug165delta (deletion, reporter gene assay) PMID:40520116
- ngg1 (SAGA complex subunit Ngg1/Ada3): ngg1delta (deletion, reporter gene assay) PMID:25245948
- nts1 (protein Nts1): nts1delta (deletion, reporter gene assay) PMID:40520116
- nur1 (protein nur1): nur1delta (deletion, reporter gene assay) PMID:27451393
- png3 (protein Png3): png3delta (deletion, reporter gene assay) PMID:40520116
- pob3 (histone H2A-H2B chaperone, FACT complex subunit Pob3): pob3delta (deletion, quantitative PCR) PMID:34731638
- pof3 (F-box protein Pof3): pof3delta (deletion, reporter gene assay) PMID:16997270
- pol1 (DNA-directed DNA polymerase alpha catalytic subunit POL1): swi7-H4 (unknown, Not assayed or wild type, reporter gene assay) PMID:11581276; pol1-ts13 (partial_amino_acid_deletion, Not assayed or wild type, reporter gene assay) PMID:12697806
- poz1 (protein Poz1): poz1-I220R (amino_acid_mutation, Not assayed or wild type, reporter gene assay) PMID:24240238; poz1-cDNA (partial_nucleotide_deletion, Not assayed or wild type, reporter gene assay) PMID:25245948; poz1-F170A (amino_acid_mutation, Not assayed or wild type, reporter gene assay) PMID:24240238; 6 more
- rad25 (14-3-3 protein Rad25): rad25delta (deletion, reporter gene assay) PMID:38048463
- raf1 (CLRC ubiquitin ligase complex WD repeat subunit Raf1/Dos1): raf1delta (deletion, reporter gene assay) PMID:38048463; raf1delta (deletion, reporter gene assay) PMID:16157682; raf1delta (deletion, transcript expression level) PMID:16157682; 1 more
- raf2 (CLRC ubiquitin ligase complex subunit Raf2): raf2delta (deletion, reporter gene assay) PMID:16157682; raf2delta (deletion, transcript expression level) PMID:16157682; raf2delta (deletion, reporter gene assay) PMID:25245948
- rap1 (telomere-binding protein Rap1): rap1-S496A (amino_acid_mutation, Not assayed or wild type, transcript expression level) PMID:31131414; rap1-S497A (amino_acid_mutation, Not assayed or wild type, transcript expression level) PMID:31131414; rap1delta (deletion, reporter gene assay) PMID:25245948; 4 more
- rbm10 (RNA-binding protein): rbm10delta (deletion, reporter gene assay) PMID:33468217
- rif1 (telomere length regulator Rif1): rif1delta (deletion, reporter gene assay) PMID:25245948
- rik1 (CLRC ubiquitin ligase complex WD repeat protein Rik1): rik1delta (deletion, reporter gene assay) PMID:25245948; rik1delta (deletion, reporter gene assay) PMID:21215368
- rrp6 (exosome 3'-5' exoribonuclease subunit Rrp6): rrp6delta (deletion, reporter gene assay) PMID:17512405
- ryh1 (Rab family GTPase Ryh1): ryh1delta (deletion, quantitative PCR) PMID:29632066
- sde2 (splicing regulator Sde2): sde2delta (deletion, reporter gene assay) PMID:21333630; sde2delta (deletion, reporter gene assay) PMID:25245948
- set1 (histone H3-K4 methyltransferase Set1): set1::Kan (disruption, Null, reporter gene assay) PMID:12589755
- set2 (histone lysine H3-K36 methyltransferase Set2): set2delta (deletion, cell growth assay) PMID:26205977
- set3 (putative histone H3 lysine methyltransferase Set3): set3delta (deletion, quantitative PCR) PMID:27538348
- sgf29 (SAGA complex subunit Sgf29): sgf29delta (deletion, reporter gene assay) PMID:25245948
- sir2 (histone deacetylase, Sirtuin family, NAD-dependent Sir2): sir2delta (deletion, reporter gene assay) PMID:25245948; sir2delta (deletion, reporter gene assay) PMID:17446861; sir2delta (deletion, reporter gene assay) PMID:12867036
- SPOM_SPAC4H3.06 (uncharacterized protein): rss1delta (deletion, reporter gene assay) PMID:38048463
- SPOM_SPBC215.06C (LYHRT family protein): SPBC215.06cdelta (deletion, transcript expression level) PMID:21215368
- spt3 (SAGA complex subunit Spt3): spt3delta (deletion, reporter gene assay) PMID:25245948
- spt6 (transcription elongation factor Spt6): spt6-1 (partial_amino_acid_deletion, Not assayed or wild type, quantitative PCR) PMID:21844224
- ste20 (target of rapamycin complex 2 subunit ste20): ste20delta (deletion, quantitative PCR) PMID:29632066
- swi1 (replication fork protection complex subunit Swi1): swi1delta (deletion, transcript expression level) PMID:21215368
- swi6 (heterochromatin (HP1) family chromodomain protein Swi6): swi6delta (deletion, cell growth assay) PMID:26205977; swi6delta (deletion, transcript expression level) PMID:19111658; swi6delta (deletion, reporter gene assay) PMID:25245948
- taz1 (telomere length regulator): taz1-uv3 (amino_acid_mutation, Not assayed or wild type, cell growth assay) PMID:9572142; taz1delta (deletion, cell growth assay) PMID:9572142
- tls1 (splicing factor Tls1): tls1-1 (partial_amino_acid_deletion, Not assayed or wild type, reporter gene assay) PMID:25245948; tls1delta (deletion, reporter gene assay) PMID:25245948
- tor1 (TORC2 serine/threonine protein kinase Tor1): tor1delta (deletion, quantitative PCR) PMID:29632066
- tpz1 (telomere-protecting protein): tpz1-W498R,I501R (amino_acid_mutation, Knockdown, cell growth assay) PMID:25330395; tpz1(1-484) (partial_amino_acid_deletion, Knockdown, cell growth assay) PMID:25330395; tpz1-Y439R,L445R (amino_acid_mutation, Not assayed or wild type, cell growth assay) PMID:25330395; 1 more
